Organism: Homo sapiens
Source: Harmonizome dataset CCLE Cell Line Gene Expression Profiles
Set type: cell line
Association: gene-cell line associations by differential expression of gene across cell lines
Measurement: gene expression by microarray

High expression (589):
BRINP3 FLJ38379 TMEM86A LOC340017 FAM47A SERHL2 PXMP4 LRRC45 TEX19 LOC100506354 IARS2 JMJD4 EFNA3 DCXR SHOC2 DALRD3 CORO1B RUSC1 COG4 SPDEF ARF1 TRIM11 TMEM134 RELL2 UBR1
C1orf35 ZBTB42 DNAJC17 GUK1 CREB3L4 FAM221B TBATA LMTK3 RNASEL RPS6KB2 TMEM62 PYCR1 ZNF687 ANTKMT PRR14L LRRK2 DEGS2 DENND1B COG2 ESRP2 KRT35 LRRC75B GUCD1 PDPK1 MRPL55
HEXIM2 SLC25A18 BPIFA4P IL1RAPL2 EPN3 LINC00458 NVL OXLD1 GGPS1 FSAF1 GGCT ABCA12 FA2H ZFYVE19 C1orf53 PELI3 NUDT16L1 ODR4 NLGN1 PEX11A KICS2 TBC1D30 FAM66C DUS2 MTERF4
ZP2 CYP4B1 TFAP2B RAB9BP1 ATP6V0D1 PSMD4 TMEM121 SPSB2 WDR73 FBP1 DCP1B HOMEZ LOC100505938 EFNA4 FKBP4 REEP5 LDAF1 IRX5 HACL2 C1orf56 PNPO PNPLA4 TM7SF2 DNASE1 CRAT
C1orf115 ALDH3B2 GPC5 HCN3 PCAT6 HID1 PLIN1 ATP13A5 JTB AGAP2 TOP6BL IFT122 ARMC7 TTC36 SLC39A11 SSPN OAZ3 BBIP1 CFAP92 SSH3 UBE2Q1 PARD6A SLC25A1 THRSP CEACAM7
WDR26 ECHDC3 ENPP5 PEX11B TRAV9-2 SRARP ABCC12 DEGS1 S100A14 PPP2R5A CECR2 FGFR4 OR51M1 MPHOSPH6 CDC42SE1 SLC12A1 REEP6 CASKIN1 CRYM COX15 CYB561 NDUFB10 MALRD1 MYRFL CASTOR1
EIF2D WDR44 NMRAL1 SNAP47 LRRC23 TDO2 NME3 EPHA10 PCP2 STOX1 PI4KB LPCAT3 AHCTF1 PPP1R3D PHB2 ABCC11 NHERF1 TRMT1L NECAB3 FOXI1 TSEN54 SLC33A2 LRRC31 BPNT1 HYKK
TOMM20 TTC39C KIFC2 SCYL3 EBAG9 TAF5L ASH1L PRR15L FH BRF2 POMT1 SEPTIN12 LRRC37A3 PAQR4 DYNLRB2 PDXDC1 ADPRHL1 TMCO4 LOC100506325 SCRN2 GLUD2 RAB3D NUBP2 CEP350 GSTA3
EIF1AD KREMEN2 ARFIP2 TC2N DAP3 SELENBP1 ENTPD2 PIAS3 RAB26 HEATR4 GABRD TACR3 CRACR2B BDH1 HES7 FMOD TADA2B PSMA2 ZIM3 CLN3 TCEA3 APOD TBX22 STRA13 LTAP1
ANO5 CCDC57 SLC26A3 C3orf70 GSTT1 BOLA1 MUCL1 RABL6 GREP1 OTOR ESS2 PLPP5 PAK6-AS1 SLC9A2 IBA57 AIP PDCD4 PADI2 BCL3 DSCAM-AS1 TRIM3 LPA FBXL15 SLC2A11 MTR
KLHL22 ZBTB7B DNAJA4 PPT1 HOXC10 BLVRA LYPLAL1 ABCA3 CBX2 RBP5 DARS2 PRODH MRPL40 DEFB132 ABCB9 SYNE4 PIP INSYN1 MINDY1 SYCN HOXC4 FBXL8 HOXC9 PRXL2A APH1B
MAGIX RAB29 ST6GALNAC2 SLC16A14 MROH2B BLVRB C8orf34 EGF MBD2 ALDH4A1 RAD9A BPIFB4 PVALB KITLG FBXO28 CYB561D2 SNRNP25 OAT CLSTN3 RIIAD1 RAB4A PRLR SPOPL BAHD1 C2orf80
TRPS1 DNAJA3 CCDC149 EEF1A2 BAMBI SLC26A11 PPP1CA ANKRD34A RAB3GAP2 IDNK KLF8 MB RBAK METTL25 CEL TLR5 GLIPR1L1 F7 CYFIP1 RAB5C CALCOCO2 GARNL3 SAP18 CPT2 SWSAP1
CHRM1 NDUFS8 IL17RC ALDH6A1 ANKRD13D TRPV6 ZNF629 KDM2A THAP6 ABHD11 P4HTM A1BG ZNF467 VTCN1 MLF2 CNIH4 UPK1A CRISP3 FAM174C CSAD CARD14 DECR2 AR CCT6B RAC3
ARV1 TNNI3 ZMIZ1 CIB3 STX6 NUP133 CAPN9 C2CD4A ISCA2 ROGDI CLMN FAM217A ZFYVE21 SLC25A29 TBCE NFS1 ADGRV1 LRBA GOLGA7 HPX LINC00304 ANK3 ZBED6 ARHGAP39 EXOC8
COMT ZMAT1 PHF20 ABCC6 TMEM205 ATOSA SMPD3 CNDP2 FSIP2 TOM1L1 SYCE1L TSLIG3C TEX264 ARRDC1 PLPBP HMGXB4 ALKBH6 LYSMD1 PRMT7 COQ5 TNRC18 NPDC1 VTI1A ERMARD ACBD3
PLA2G4F MLPH DUS1L AMZ2 SECISBP2L LOC100505666 GRHL1 VWA7 SULT1A2 TPM3 MRPL58 FYCO1 ACOT6 DPM3 NENF ZNF652 RRH IDH2 ERI2 SCGB2A2 RCAN3 FOXA3 PPP1R37 TACO1 MRPL38
ERBB4 ACD LOC148709 PMCHL2 GNPAT SEC16A KLHDC9 RMDN3 GALNT6 LGALS8 OSBPL5 UBE2D4 LINC00467 SUSD4 LSM1 RELCH NDST4 LTF LLGL2 AKR7A3 TSPAN31 NAXE LOC100128554 CDH9 RABEP2
MSRB1 RAB27B COMMD7 XBP1 TSFM MRPL24 ABRAXAS2 NUDT6 CFAP184 PDC SP6 JARID2-AS1 GPR78 RNPEP SURF1 SLC50A1 ISOC1 CRABP1 CACNB4 TIMM17A SYNGR2 NOP2 PPP1R27 SLURP1 URB2
PMVK TMEM175 NME4 MMEL1 PHKB MOS RAB1B CYP4Z2P MST1 LEO1 PLEKHF2 AZGP1 F12 NDUFAB1 METTL1 GPAT4 STUB1 CLCA2 LRFN2 SEPHS2 TVP23A CIAO3 KIR3DL1 SLC35A1 SELENOP
BCAR4 DCTPP1 TRAV23DV6 CCT5 VPS45 GPX5 HS6ST3 CCDC126 ESCO1 NEIL1 FOXH1 VAC14 MRPL41 ZBTB7A DHRS12 TMEM132A SPTBN5 CRACR2A GMPPB RGS9BP SMARCD2 METRN ACP2 TSTD1 MRPL32
THAP7 MIP ACTL10 PCP4L1 TAAR1 CYP27B1 POLD4 ALAD SCD ACACB DHRS1 LETM1 ARX TEX9 FBXO15 VPS41 VSIG2 LINC02873 HDHD5 SCP2D1 ATP13A4 C17orf67 KIAA0232 STOML3 SMIM19
LHX9 METTL13 DRG1 SNAPIN C11orf42 CES4A KAT6A VIPR2 DNPEP SYT15 LOC113230 CCDC178 PACSIN3 CGA NALF2 LRRC63 RASL10A TTC13 SYT12 ZNF554 ASMT RHOV STN1 C1orf220 PPP2R2C
KRT2 MARCHF9 NOL3 ZNF385A RABIF FAM186B COPS7A MYLK3 HAGH UFD1 SLC19A4P OSBPL7 DHTKD1 BROX

Low expression (201):
RSU1, ARG1, TRIT1, BACH1, ZNF513, OSBPL9, C19orf44, POU2AF1, AGPS, LIPC, HLA-A, RIC8A, NRAS, AP2A2, HSD3B2, NPM3, CHRNG, LOC100130691, FKBP1A, USP33, SPINT3, CCDC190, CCDC28A, CBR1, AFG2A,
MIER1, MPRIP, ENAM, MACF1, BTN1A1, PHF5A, CLDND1, SMYD3, ACTG1, JRKL, HP1BP3, SLC39A14, CPSF7, ACOT9, WFDC6, LRCH2, DEAF1, GDF11, G3BP1, TRAV10, ZNF385D, PSG11, CDS2, ZBTB1, NEMP2,
SHISA4, ECHDC1, RPS6KA3, HDAC1, IRF9, ZNF512, RBM7, SLC26A2, LDHB, CORO1C, PPIE, LOC154872, SLC38A2, ZNF644, DR1, UCP3, UBE2D1, FGFBP2, CACNB1, UBXN1, TOLLIP, UROC1, PSMD13, CYB5R5, QSOX1,
FCHSD2, TMEM39B, OSBPL8, SLCO2A1, IGLV3-10, LUM, HNRNPUL2, PHRF1, KLHL34, KAAG1, MARVELD1, MICAL1, HDAC2, CCDC82, MEN1, FTL, CHMP4A, DPYSL2, PABPC1L, BBS10, ZNF585B, NKAPP1, TMX1, PIK3CA, YOD1,
SLC39A5, UBA6, ADAM17, PTBP2, GOPC, PLEKHM3, HSD17B4, INTS4, LGALS1, KLHL2, BAG2, TMEM123, SYNE3, BICD1, QDPR, ZNF280C, EN2, TMEM232, IFI35, MAP3K14, DCAF17, AGPAT4, ZNF835, IFNA2, CDC42EP3,
TAF8, HSPB6, TGFB1, SPATA24, POLE4, GABPA, ZFP2, TMEM230, TECRL, KLHL31, ACER3, MAT2B, DCAF16, GANAB, GPR3, EXTL2, RNF220, SDHAF3, FAM24B, C4orf33, TSLP, ZSWIM6, PCNX4, TRDMT1, XRN2,
LOC100128164, SLC16A1, UBE4B, UGT1A8, KRT5, TJAP1, NANP, MGME1, IFNLR1, FUBP1, YEATS2, PIP4P2, PPIL4, MTMR2, EID2B, CSNK1E, MRE11, ADD3, NXPE3, LOC648987, CDC14A, B3GNT8, KCNJ15, EDIL3, EPS15,
INPP5B, NUP93, PAEP, SPRY2, C4orf46, ST6GAL2, LOC388692, HSPA13, SSRP1, PLEKHM2, PLP1, PM20D2, PANX1, NAB1, DNAJB4, TBPL1, FRS3, CRIPT, MAGEB6, PIPOX, NINJ2, MORC3, TSPYL4, CARNMT1, ISG15,
KCTD16

Set: YMB1
Human breast cancer cell line; established from a 55 year-old human female. (BRENDA Tissue and Enzyme Source Ontology, BTO_0002404)
